Transcription factor: ZNF473 (zinc finger protein 473)
Species: Homo sapiens
Database: ChEA3 tissue library, endocrine glands
Content: genes co-expressed with the factor in samples of this tissue

Co-expressed genes (300):
ZNF35 SOCS4 NUFIP2 ZBTB11 HIF1A ZNF878 MTND5P26 MAGEA2 CHD1 RCOR1 MAGEA3 TOR1B RAB8B POLR3D LAMP2 MTND4P32 CELF1 USP36 CTD-2540L5.9 RBM27 YWHAG COX6A1P2 CDK2 NUP58 HMGB1P14
CBL IFRD1 RLF ILRUN MAGEA2B ETF1 RRAGD PPP1R15A YES1 RALGAPA1P1 LCORL ZNF887P MCM7 ULBP3 DYRK3 ODC1 KPNA4 PSEN1 TAF9 NEU1 PPM1AP1 MTPN ADCY10 PAQR3 ZNF695
AC004980.10 MAGEC2 ZFYVE1 RP4-814D15.1 GPR3 CSAG1 CTD-2561J22.2 M6PR ZNF670 SHOX2 C4orf46 RRN3 PVR RNF114 SMCR8 PNP RASAL2 WDR49 E2F1 FOXD1 NUP153 CCNT1 TRMT61A GNG12 THAP12P3
NCR3LG1 TRPC4 ADAM20 KLHL15 RBM15 ARHGAP5 ZNF367 KYAT1 FTH1P15 MEX3B LIN54 AMD1 TLCD3A AC002075.3 GNA13 ZNF625-ZNF20 BAZ1B C9orf153 RP11-1070B7.3 FERMT2 ARL5B ZNF441 SGPP1 PI4K2A FANCB
RP11-156P1.2 MEX3D RPRD1B KLHL11 GNL2 B3GNT5 RBL1 PLEKHF2 DRC2 LRRC66 TFRC DNTTIP2 SLC35A2 INSYN2A ADAM21 MFAP3 MAD2L2 ATAD2 RP11-18B3.2 HASPIN PAICSP1 GPNMB WNT16 KLHL26 ELL
ZNF787 KCTD7 PAGE2 RBM24 C2orf66 SAR1A MAGEA12 ZNF844 ZBTB34 CBX5P1 SLC39A14 CTBP2P8 CFHR3 XRCC3 ONECUT2 RP11-393I2.2 RP11-1070B7.2 ZNF433 RELT GAPVD1 FEM1C TFAP2E ZNF146 TMEM38B ADNP2
DDX20 PWWP2A HACD2 SEC24A ALKBH1 ZNF680P1 SEC61A2 ZNF281 SCYL2 HDGFL1 CLCF1 HES4 MYSM1 GEM GPC5 CTD-2114J12.1 MEX3C MARK2P8 YBX1 LSMEM1 RBM12 ARL13B ZSCAN20 EZH2 PPT1
RHEB VCX3A PTGS2 EAF1 ZNF800 NFIL3 RBBP4 CABLES2 RP11-235P11.1 RP11-529H22.1 TTI1 SIRT1 FBXO33 ERF ZNF654 RLIM GNRH1 ENTPD7 ZNF324 MAPRE1 OR2W6P SLC19A2 MTATP6P19 UBQLN1 AL022344.2
RP11-330M2.4 YTHDF2 RP11-272L13.4 ZNF300 MOB1A RPL21P121 CD70 CSAG4 CLDND1 MAPK6P3 PTAR1 NEMP1 NPAT UHRF2 AC009022.1 TXLNG GLA VGF DTL RP11-30H9.1 SRFBP1 TAF4B CTD-2410N18.5 MED1 ZNF155
ZBTB6 MTCYBP32 FASTKD5 TMED7-TICAM2 ZNF317 AOC2 RP11-767N6.2 GAD2 TWSG1 ADM RP11-753G20.2 MIA TET3 PPP2R2A MXD1 SIX4 MIPEPP1 NXT2 RPL7AP65 URB2 PLAGL2 ZBTB21 LRTM3 AC004980.7 CDKN2AIP
TMPRSS15 SENP1 CDK5R1 SET AC073091.2 RP11-959I15.1 OCLM POFUT2 GAS2L3 PSMD8 OR2L1P SCML1 CDC42 ATG14 ZSWIM6 AKAP17BP PTBP3 PUM1 TNFSF9 RP11-575G13.2 AGFG1 SLC6A8 CEND1 HEXB RAD17P2
SMURF1 TOP3A RAD18 RP11-14I17.1 ARL8B VMA21 DOHH MAFG RPS2P1 ZNF322P1 CH507-236L23.2 CH507-338C24.2 WDR47 TET1P1 CDC25A PPP1R15B SLC7A5P2 EPHA5 FAM111B TUBB2A VCX3B CYCS FRAT2 BRAF PAGE5
